Organism: Homo sapiens
Source: Probes & Drugs

Targets (4):
- KDR (kinase insert domain receptor): biochemical pActivity 6.19
- LCK (LCK proto-oncogene, Src family tyrosine kinase): inhibitor; biochemical pActivity 8.7
- MAPK14 (mitogen-activated protein kinase 14): biochemical pActivity 5.89
- SRC (SRC proto-oncogene, non-receptor tyrosine kinase): inhibitor; biochemical pActivity 8.22

Compound: WH-4-023
